Disease: Thrombotic Microangiopathies
Species: Homo sapiens
Database: DisGeNET, all sources
UMLS: C2717961
Class: Disease or Syndrome

Score 0.3 or more (2):
VEGFA, ADAMTS13

Score 0.1 to 0.3 (5):
- C3 (complement C3)
- NOS2 (nitric oxide synthase 2)
- NOS3 (nitric oxide synthase 3)
- CFH (complement factor H)
- VWF (von Willebrand factor)

Score below 0.1, mostly text-mined (55):
- CD46 (CD46 molecule)
- HP (haptoglobin)
- CFHR1 (complement factor H related 1)
- SERPINE1 (serpin family E member 1)
- F5 (coagulation factor V)
- IL6 (interleukin 6)
- THBD (thrombomodulin)
- DGKE (diacylglycerol kinase epsilon)
- CABIN1 (calcineurin binding protein 1)
- C5 (complement C5)
- STX2 (syntaxin 2)
- F2 (coagulation factor II, thrombin)
- CFI (complement factor I)
- PLG (plasminogen)
- NT5C1A (5'-nucleotidase, cytosolic IA)
- BCR (BCR activator of RhoGEF and GTPase)
- C5AR1 (complement C5a receptor 1)
- CAPG (capping actin protein, gelsolin like)
- CD59 (CD59 molecule (CD59 blood group))
- CPB2 (carboxypeptidase B2)
- CRP (C-reactive protein)
- SLC25A10 (solute carrier family 25 member 10)
- CD55 (CD55 molecule (Cromer blood group))
- F3 (coagulation factor III, tissue factor)
- F8 (coagulation factor VIII)
- FGG (fibrinogen gamma chain)
- MTOR (mechanistic target of rapamycin kinase)
- GPI (glucose-6-phosphate isomerase)
- HLA-DRB1 (major histocompatibility complex, class II, DR beta 1)
- HMOX1 (heme oxygenase 1)
- IFNA1 (interferon alpha 1)
- IFNA13 (interferon alpha 13)
- IFNB1 (interferon beta 1)
- KDR (kinase insert domain receptor)
- KRT5 (keratin 5)
- LCN2 (lipocalin 2)
- MTHFR (methylenetetrahydrofolate reductase)
- PIGA (phosphatidylinositol glycan anchor biosynthesis class A)
- PIK3CB (phosphatidylinositol-4,5-bisphosphate 3-kinase catalytic subunit beta)
- POLG (DNA polymerase gamma, catalytic subunit)
- PTX3 (pentraxin 3)
- REN (renin)
- ZFP36 (ZFP36 zinc finger CCCH-type)
- KLF4 (KLF transcription factor 4)
- KLF2 (KLF transcription factor 2)
- TNFSF13B (TNF superfamily member 13b)
- CFHR3 (complement factor H related 3)
- SH3BP4 (SH3 domain binding protein 4)
- GP6 (glycoprotein VI platelet)
- CLEC1B (C-type lectin domain family 1 member B)
- PDGFC (platelet derived growth factor C)
- TWNK (twinkle mtDNA helicase)
- ERVK-6 (endogenous retrovirus group K member 6, envelope)
- C20orf181 (chromosome 20 putative open reading frame 181)
- ERVK-32 (endogenous retrovirus group K member 32, envelope)
